# sporadic breast cancer

Organism: Rattus norvegicus
Source: Alliance of Genome Resources disease annotations
Evidence codes: IEA electronic annotation

A breast carcinoma that occurs in people who do not have a family history of that cancer or an inherited change in their DNA that would increase their risk for that cancer.

Associated genes (6):
- Esr1 (estrogen receptor 1): implicated via orthology, IEA based on ESR1 (Hsa)
- Mlh1 (mutL homolog 1): implicated via orthology, IEA based on MLH1 (Hsa)
- Mthfr (methylenetetrahydrofolate reductase): implicated via orthology, IEA based on MTHFR (Hsa)
- Phb1 (prohibitin 1): implicated via orthology, IEA based on PHB1 (Hsa)
- Phb1l2 (prohibitin 1 like 2): implicated via orthology, IEA based on PHB1 (Hsa)
- Pten (phosphatase and tensin homolog): implicated via orthology, IEA based on PTEN (Hsa)

Identifier: DOID:8029
Parent terms: is a breast carcinoma
